Organism: Homo sapiens
Source: miEAA, GO Annotations indirect mature

microRNAs (171):
hsa-let-7a-3p, hsa-let-7b-3p, hsa-let-7f-1-3p, hsa-miR-106a-5p, hsa-miR-106b-5p, hsa-miR-1228-3p, hsa-miR-125a-3p, hsa-miR-126-5p, hsa-miR-1266-5p, hsa-miR-1277-5p, hsa-miR-1284, hsa-miR-129-5p, hsa-miR-1302, hsa-miR-1304-3p, hsa-miR-1306-5p, hsa-miR-150-5p, hsa-miR-16-5p, hsa-miR-17-5p, hsa-miR-186-3p, hsa-miR-186-5p, hsa-miR-193b-5p, hsa-miR-20a-5p, hsa-miR-20b-5p, hsa-miR-211-3p, hsa-miR-300,
hsa-miR-302a-3p, hsa-miR-302b-3p, hsa-miR-302c-3p, hsa-miR-302d-3p, hsa-miR-302e, hsa-miR-3117-5p, hsa-miR-3122, hsa-miR-3170, hsa-miR-3187-3p, hsa-miR-3190-5p, hsa-miR-3194-5p, hsa-miR-320a-3p, hsa-miR-326, hsa-miR-329-5p, hsa-miR-3613-3p, hsa-miR-3663-5p, hsa-miR-3672, hsa-miR-371a-5p, hsa-miR-371b-5p, hsa-miR-372-3p, hsa-miR-372-5p, hsa-miR-373-3p, hsa-miR-373-5p, hsa-miR-376c-3p, hsa-miR-377-5p,
hsa-miR-381-3p, hsa-miR-3913-5p, hsa-miR-3923, hsa-miR-3926, hsa-miR-3934-5p, hsa-miR-3940-5p, hsa-miR-421, hsa-miR-4252, hsa-miR-4270, hsa-miR-4298, hsa-miR-4435, hsa-miR-4438, hsa-miR-4441, hsa-miR-4477a, hsa-miR-4507, hsa-miR-450a-1-3p, hsa-miR-4518, hsa-miR-4536-3p, hsa-miR-4639-3p, hsa-miR-4666a-3p, hsa-miR-4668-5p, hsa-miR-4687-5p, hsa-miR-4690-3p, hsa-miR-4701-5p, hsa-miR-4704-5p,
hsa-miR-4716-5p, hsa-miR-4731-5p, hsa-miR-4755-3p, hsa-miR-4781-3p, hsa-miR-4786-5p, hsa-miR-4797-5p, hsa-miR-483-3p, hsa-miR-5007-5p, hsa-miR-512-3p, hsa-miR-519c-3p, hsa-miR-519d-3p, hsa-miR-520a-3p, hsa-miR-520b-3p, hsa-miR-520c-3p, hsa-miR-520d-3p, hsa-miR-520d-5p, hsa-miR-520e-3p, hsa-miR-520g-3p, hsa-miR-520h, hsa-miR-524-5p, hsa-miR-526b-3p, hsa-miR-544a, hsa-miR-548a-5p, hsa-miR-548ab, hsa-miR-548ad-5p,
hsa-miR-548ae-3p, hsa-miR-548ae-5p, hsa-miR-548ag, hsa-miR-548ah-3p, hsa-miR-548ai, hsa-miR-548aj-3p, hsa-miR-548ak, hsa-miR-548am-3p, hsa-miR-548am-5p, hsa-miR-548ap-5p, hsa-miR-548aq-3p, hsa-miR-548aq-5p, hsa-miR-548ar-5p, hsa-miR-548as-5p, hsa-miR-548au-5p, hsa-miR-548ay-5p, hsa-miR-548b-5p, hsa-miR-548ba, hsa-miR-548bb-5p, hsa-miR-548c-5p, hsa-miR-548d-5p, hsa-miR-548h-5p, hsa-miR-548i, hsa-miR-548j-3p, hsa-miR-548j-5p,
hsa-miR-548o-5p, hsa-miR-548s, hsa-miR-548w, hsa-miR-548x-3p, hsa-miR-548y, hsa-miR-5582-3p, hsa-miR-5589-5p, hsa-miR-559, hsa-miR-5685, hsa-miR-5692a, hsa-miR-5692b, hsa-miR-5692c, hsa-miR-570-5p, hsa-miR-588, hsa-miR-6086, hsa-miR-6131, hsa-miR-616-5p, hsa-miR-628-3p, hsa-miR-640, hsa-miR-6513-5p, hsa-miR-655-5p, hsa-miR-668-5p, hsa-miR-671-5p, hsa-miR-6720-3p, hsa-miR-6747-3p,
hsa-miR-6754-5p, hsa-miR-6777-3p, hsa-miR-6793-5p, hsa-miR-6794-3p, hsa-miR-6807-5p, hsa-miR-6821-5p, hsa-miR-6843-3p, hsa-miR-6848-3p, hsa-miR-6849-3p, hsa-miR-6855-5p, hsa-miR-6864-3p, hsa-miR-7151-3p, hsa-miR-7155-5p, hsa-miR-764, hsa-miR-769-5p, hsa-miR-8063, hsa-miR-887-5p, hsa-miR-93-5p, hsa-miR-944, hsa-miR-9500, hsa-miR-98-3p

microRNA set: post-mRNA release spliceosomal complex (GO:0071014)
